Organism: Homo sapiens
Source: miEAA, miRPathDB WikiPathways mature

microRNAs (85):
- hsa-miR-218-1-3p
- hsa-miR-146a-5p
- hsa-miR-135a-5p
- hsa-miR-9-3p
- hsa-miR-433-3p
- hsa-miR-200b-3p
- hsa-miR-1255b-5p
- hsa-miR-15b-5p
- hsa-miR-497-5p
- hsa-miR-4632-3p
- hsa-miR-584-5p
- hsa-miR-487a-3p
- hsa-miR-214-3p
- hsa-miR-29b-3p
- hsa-miR-200c-3p
- hsa-miR-205-5p
- hsa-miR-541-5p
- hsa-miR-155-5p
- hsa-miR-200a-3p
- hsa-miR-451a
- hsa-miR-7-5p
- hsa-miR-4643
- hsa-miR-1208
- hsa-let-7a-5p
- hsa-miR-184
- hsa-miR-148a-3p
- hsa-miR-3134
- hsa-miR-6859-3p
- hsa-miR-1268a
- hsa-miR-6770-3p
- hsa-miR-195-5p
- hsa-miR-6894-3p
- hsa-miR-542-3p
- hsa-miR-6744-5p
- hsa-miR-424-5p
- hsa-miR-181a-5p
- hsa-miR-30a-5p
- hsa-miR-221-3p
- hsa-miR-365a-3p
- hsa-miR-125a-5p
- hsa-miR-4804-3p
- hsa-miR-429
- hsa-miR-4691-3p
- hsa-miR-371b-3p
- hsa-miR-4720-3p
- hsa-miR-203a-3p
- hsa-miR-6846-3p
- hsa-miR-126-3p
- hsa-miR-33b-5p
- hsa-miR-125b-5p
- hsa-miR-449a
- hsa-miR-5581-3p
- hsa-miR-133b
- hsa-miR-4801
- hsa-miR-708-5p
- hsa-miR-550a-3p
- hsa-miR-663a
- hsa-miR-223-3p
- hsa-miR-499a-3p
- hsa-miR-29a-3p
- hsa-miR-7973
- hsa-miR-29b-1-5p
- hsa-miR-196b-5p
- hsa-miR-4731-3p
- hsa-miR-499b-3p
- hsa-miR-1268b
- hsa-miR-23b-3p
- hsa-miR-1255a
- hsa-miR-22-3p
- hsa-miR-5089-3p
- hsa-miR-34a-5p
- hsa-miR-6813-5p
- hsa-miR-496
- hsa-miR-448
- hsa-miR-101-3p
- hsa-miR-3690
- hsa-miR-4689
- hsa-miR-143-3p
- hsa-miR-139-5p
- hsa-miR-494-3p
- hsa-miR-422a
- hsa-miR-376c-3p
- hsa-miR-378a-3p
- hsa-miR-585-3p
- hsa-miR-23a-3p

microRNA set: IL-3 Signaling Pathway
